Organism: Mus musculus
Source: singleCellBase
Tissue: Embryoid body

Markers, PMID 31740535 (38):
- Akap12 (A kinase anchor protein 12)
- Akr1b1 (aldo-keto reductase family 1 member B)
- Alg13 (asparagine-linked glycosylation 13)
- Alpl (alkaline phosphatase, liver/bone/kidney)
- Apoc1 (apolipoprotein C-I)
- Apoe (apolipoprotein E)
- Arid5b (AT-rich interaction domain 5B)
- Arln (allregulin)
- Ash2l (ASH2 like histone lysine methyltransferase complex subunit)
- Asns (asparagine synthetase)
- Atox1 (antioxidant 1 copper chaperone)
- Atp5mc1 (ATP synthase membrane subunit c locus 1)
- AU018091 (expressed sequence AU018091)
- Avpi1 (arginine vasopressin-induced 1)
- Bax (BCL2-associated X protein)
- Baz2a (bromodomain adjacent to zinc finger domain, 2A)
- BC033916
- Bcat1 (branched chain aminotransferase 1, cytosolic)
- Bex1 (brain expressed X-linked 1)
- Bpnt1 (3'(2'), 5'-bisphosphate nucleotidase 1)
- Calcoco2 (calcium binding and coiled-coil domain 2)
- Cbr3 (carbonyl reductase 3)
- Cbx7 (chromobox 7)
- Cd9 (CD9 antigen)
- Cebpzos (CCAAT/enhancer binding protein zeta, opposite strand)
- Chchd10 (coiled-coil-helix-coiled-coil-helix domain containing 10)
- Cisd1 (CDGSH iron sulfur domain 1)
- Ckb (creatine kinase, brain)
- Cldn4 (claudin 4)
- Col18a1 (collagen, type XVIII, alpha 1)
- Cox4i1 (cytochrome c oxidase subunit 4I1)
- Csrp2 (cysteine and glycine-rich protein 2)
- Ctbp2 (C-terminal binding protein 2)
- Dbi (diazepam binding inhibitor)
- Dhx16 (DEAH-box helicase 16)
- Dna
- Prorp (protein only RNase P catalytic subunit)
- Snhg20 (small nucleolar RNA host gene 20)

Cell type: Na_ve pluripotent cells, Embryoid body
Papers: Single cell transcriptome dynamics from pluripotency to FLK1+_esoderm
